# CDP biosynthetic process

Organism: Mus musculus
Source: Gene Ontology annotations
Aspect: biological process
Evidence codes: IBA biological aspect of ancestor

The chemical reactions and pathways resulting in the formation of CDP, cytidine (5'-)diphosphate.

Genes annotated directly (2):
- Ak9 (adenylate kinase 9): involved in, IBA
- Cmpk1 (cytidine/uridine monophosphate kinase 1): involved in, IBA

Identifier: GO:0046705
Synonyms: CDP anabolism; CDP biosynthesis; CDP formation; CDP synthesis
Parent terms: is a pyrimidine ribonucleoside diphosphate biosynthetic process; is a pyrimidine ribonucleotide biosynthetic process; is a CDP metabolic process
